Therapeutic Target Database, clinical trial target

Drugs by highest clinical status
Phase 2: MEDI6012 (modulator)

Function: Synthesized mainly in the liver and secreted into plasma where it converts cholesterol and phosphatidylcholines (lecithins) to cholesteryl esters and lysophosphatidylcholines on the surface of high and low density lipoproteins (HDLs and LDLs). The cholesterol ester is then transported back to the liver. Has a preference for plasma 16:0-18:2 or 18:O-18:2 phosphatidylcholines. Also produced in the brain by primary astrocytes, and esterifies free cholesterol on nascent APOE-containing lipoproteins secreted from glia and influences cerebral spinal fluid (CSF) APOE- and APOA1 levels. Together with APOE and the cholesterol transporter ABCA1, plays a key role in the maturation of glial-derived, nascent lipoproteins. Required for remodeling high-density lipoprotein particles into their spherical forms. Central enzyme in the extracellular metabolism of plasma lipoproteins.
EC number: EC 2.3.1.43
Class: Acyltransferase
Synonyms: Phospholipidcholesterolacyltransferase; Phospholipid-cholesterol acyltransferase; Phosphatidylcholinesterol acyltransferase; Phosphatidylcholine-sterol acyltransferase
Gene: LCAT
Target: Lecithin-cholesterol acyltransferase (LCAT)
